Organism: Homo sapiens
Source: DisGeNET, all sources
Class: Neoplastic Process

Score 0.1 to 0.3 (1):
SMUG1

Score below 0.1, mostly text-mined (24):
- NR0B1 (nuclear receptor subfamily 0 group B member 1)
- RUNX3 (RUNX family transcription factor 3)
- CD34 (CD34 molecule)
- CEACAM5 (CEA cell adhesion molecule 5)
- COL2A1 (collagen type II alpha 1 chain)
- NQO1 (NAD(P)H quinone dehydrogenase 1)
- EGFR (epidermal growth factor receptor)
- MPZ (myelin protein zero)
- PLA2G1B (phospholipase A2 group IB)
- PLA2G2A (phospholipase A2 group IIA)
- PMP22 (peripheral myelin protein 22)
- SMN1 (survival of motor neuron 1, telomeric)
- SMN2 (survival of motor neuron 2, centromeric)
- ZEB1 (zinc finger E-box binding homeobox 1)
- YWHAZ (tyrosine 3-monooxygenase/tryptophan 5-monooxygenase activation protein zeta)
- PLA2G10 (phospholipase A2 group X)
- CCN5 (cellular communication network factor 5)
- GDF15 (growth differentiation factor 15)
- RASSF1 (Ras association domain family member 1)
- RMC1 (regulator of MON1-CCZ1)
- NLRP4 (NLR family pyrin domain containing 4)
- PLB1 (phospholipase B1)
- MIR144 (microRNA 144)
- MIR486-1 (microRNA 486-1)

Disease: Solitary Pulmonary Nodule
UMLS: C2350019
